PMC4149353-pone.0102909.s003.xlsx-Snigra PD UP-Unnamed 1
Homo sapiens, Enrichr library Rummagene signatures

Study: PMC4149353
Set type: gene sets mined from supplementary tables of open-access papers
Resource: https://rummagene.com/

Labelled up (101):
GUCY1A1, FOXO3, GBP1, OLIG1, USF1, HDAC3, SOD1, GRB2, STK11, IRF7, PPARA, AMACR, ILK, NFIA, SP3, AKT1, PTPN6, UBL5, GBP3, PTK2, NCOR1, HPR, MSH5, ZBTB25, NR2C2,
ETS2, CHUK, GABARAPL1, NFIB, CTCF, PPP2R2B, ZFAND6, VDR, WNT7A, ABL2, HDAC1, STAT5A, SOX2, IKBKB, GBP2, SLC9A1, STK4, RRAS, HSF1, STK3, HSF4, RIPK2, JUN, GATA1, EIF2AK2,
TEC, PDGFRB, HSF2, PPARG, NCOR2, CDK2, PIAS4, RIPK1, USF2, HSPA4, INPPL1, NFIC, HP, ATR, STAT1, BACH1, PAX5, SP1, HOXD12, GABARAP, PLTP, ZBTB16, GABARAPL3, HSPA8, SOX4,
MMP2, DHX29, CCR2, HDAC5, AHR, PAH, SAA1, MUSK, NFYB, EGR1, MTMR11, TCF21, MAP3K3, SH3KBP1, SAA2, SHBG, STAT3, PARP1, EP300, MTF1, RIPK3, SMAD4, HDAC2, PBK, HIF1A,
BARHL1
